# GRK2 (G protein-coupled receptor kinase 2)

Organism: Homo sapiens
Source: KEA3, PhosD.All library
Content: substrates predicted by PhosD

Predicted substrates (329):
ABL1, ABL2, ABR, ADRA1B, ADRA2A, ADRB2, AKT1, ALK, APBB1, ARAF, ARHGAP9, ARHGEF12, ARHGEF17, ARHGEF7, ASAP1, ASAP2, ATM, ATR, AURKA, AURKB, BAG3, BAIAP2L1, BCR, BMX, BTK,
CAMK2D, CAMKK2, CCKBR, CD2AP, CD4, CDK1, CDK11B, CDK2, CDK5, CDK7, CDK8, CDK9, CEACAM1, CEP164, CHEK1, CHEK2, CHUK, CILK1, CLK3, CRK, CRKL, CSK, CSNK1A1, CSNK1D, CSNK1E,
CSNK2A1, CSNK2A2, CTTN, DAB2IP, DAPK1, DAPK3, DCC, DLG1, DNM1, DNM2, DOK4, DOK5, DYRK1B, ECT2, EDNRB, EEF2K, EGFR, EIF2AK2, EIF3B, EIF4B, ELAVL1, ENAH, EPB42, EPHA2, EPHA3,
ERBB2, ERBB4, EWSR1, EZR, FER, FES, FGD1, FLNA, FN1, FPR1, FSHR, FYN, G3BP1, G3BP2, GAB1, GPR37, GRB10, GRB14, GRB2, GRB7, GRK2, GRK3, GRK5, GRK6, GSK3B,
GTF2H1, HECW1, HECW2, HIPK1, HIPK2, HIPK3, HLA-B, HLA-C, HNRNPA1, HNRNPA2B1, HNRNPF, HNRNPH1, HNRNPH2, HNRNPM, ICAM1, ICAM2, ICAM3, IGF1R, IGF2BP1, IGF2BP3, IGFBP3, IGSF8, IKBKB, IKBKE, IL1RAP,
IL6R, INSR, IQGAP1, IRAK1, IRS1, IRS2, IRS4, ITCH, JAK1, JAK2, KDR, L1CAM, LCK, LIMK1, LRRK2, LYN, MAGI3, MAP2K1, MAP2K3, MAP2K4, MAP2K6, MAP2K7, MAP3K1, MAP3K10, MAP3K3,
MAP3K5, MAP3K7, MAPK1, MAPK10, MAPK11, MAPK13, MAPK14, MAPK3, MAPK7, MAPK8, MAPK8IP2, MAPK9, MAPKAPK2, MAPKAPK3, MAPKAPK5, MC1R, MC4R, MCAM, MCF2, MET, MKNK1, MKNK2, MPP3, MSN, MTHFSD,
MTOR, MYBPC2, MYEF2, MYLK, MYLK2, NCF4, NCK1, NCK2, NEB, NEDD4, NF2, NFATC1, NFATC4, NLK, NUAK1, NUCLEOLIN, NUMB, OBSL1, PABPC1, PAK1, PAK2, PAK6, PALLD, PBK, PDGFRA,
PDGFRB, PHKG2, PHLPP2, PIK3C2B, PIK3CA, PIK3CG, PIK3R1, PIK3R2, PIN1, PKN1, PLCG1, PLD2, PLK1, PLK3, PPARGC1A, PPP1R13L, PRAM1, PRKACA, PRKCA, PRKCB, PRKCD, PRKCG, PRKCQ, PRKD1, PRKDC,
PRKG1, PTGIR, PTK2, PTPRB, PTPRG, PTPRJ, PTPRK, PTPRO, RAF1, RANBP2, RASA1, RASGRF1, RAVER1, RDX, REL, RELA, RET, RHO, RIPK2, ROBO1, ROCK1, RPL23A, RPS24, RPS6KA1, RPS6KA3,
RPS6KA4, RPS6KA5, RPS6KB1, RUNX2, RYK, S1PR1, SAFB, SAFB2, SCYL3, SETD2, SGK1, SH2B1, SH2B2, SH3KBP1, SH3PXD2A, SHANK2, SHC1, SLA, SLIRP, SMURF1, SPTA1, SPTAN1, SPTBN1, SRC, SRPK1,
SRSF1, SRSF5, SSTR3, STAB2, STAT1, STAT3, STAT4, STAT5A, STAT5B, STAT6, STK11, STK39, STK4, SYK, SYNGAP1, TARDBP, TBC1D4, TBXA2R, TEC, TGFBR1, TJP1, TMEM63B, TNK2, TP53, TP53BP2,
TP53RK, TP63, TP73, TRRAP, TSHR, TTK, TTN, TUBA1A, TUBA1B, TUBA1C, TUBA4A, TUBB, TUBB2A, TUBB4B, TUBG1, TYK2, VASP, VAV1, VAV2, VAV3, VCAM1, VRK1, VRK2, WAS, WASL,
WNK1, WWOX, WWP1, YES1
